GO term: positive regulation of cardiac conduction
Species: Homo sapiens
Database: Gene Ontology annotations
Description: Any process that activates or increases the frequency, rate or extent of cardiac conduction.
Identifier: GO:1903781
Synonyms: up regulation of cardiac conduction; up-regulation of cardiac conduction; upregulation of cardiac conduction
Parent terms: is a positive regulation of biological process; is a regulation of cardiac conduction
Regulates: positively regulates cardiac conduction
Aspect: biological process
Evidence codes: ISS sequence or structural similarity

Genes annotated directly (1):
- TBX5 (T-box transcription factor 5): acts upstream of, ISS (occurs in His-Purkinje system; occurs in left bundle branch; occurs in right bundle branch)
